Structure: amnioserosa (part 2 of 2)
Species: Drosophila melanogaster
Database: Alliance of Genome Resources curated wild-type expression
Description: A squamous epithelial tissue that derives from the dorsal-most region of the cellular blastoderm and that covers the dorsal side of the embryo following germ-band retraction, prior to dorsal closure.
Identifier: FBbt:00000095
Parent terms: is a extraembryonic structure; is a squamous epithelium; is a dorsal ectoderm derivative; part of late extended germ band embryo

Genes expressed here, continued:
- gem: (embryonic stage 11, RNA in situ); (embryonic stage 12, RNA in situ)
- gfzf: (embryonic stage 13, RNA in situ); (embryonic stage 14, RNA in situ); 2 more
- GILT3: (embryonic stage 11, RNA in situ); (embryonic stage 14, RNA in situ); 6 more
- GLaz: (embryonic stage 9, RNA in situ) PMID:10949044; (embryonic stage 10, RNA in situ) PMID:10949044
- GlcAT-P: (embryonic stage 14, in situ reporter) PMID:22132223
- glob1: (embryonic stage 11, RNA in situ); (embryonic stage 13, RNA in situ); 4 more
- Glut4EF: (embryonic stage 11, RNA in situ); (embryonic stage 15, RNA in situ); 4 more
- Gmppb: (embryonic stage 12, RNA in situ); (embryonic stage 11, RNA in situ); 2 more
- Gp93: (embryonic stage 14, RNA in situ); (embryonic stage 12, RNA in situ); 8 more
- Gs1 (Glutamine synthetase 1): (embryonic stage 12, RNA in situ); (embryonic stage 11, RNA in situ)
- Gs2 (Glutamine synthetase 2): (embryonic stage 14, RNA in situ); (embryonic stage 9, RNA in situ); 4 more
- GstE14: (embryonic stage 11, RNA in situ) PMID:25300303
- GstE6: (embryonic stage 16, RNA in situ); (embryonic stage 15, RNA in situ); 2 more
- Gtpx: (embryonic stage 9, RNA in situ); (embryonic stage 9, RNA in situ) PMID:12715897; 10 more
- hang: (embryonic stage 13, in situ reporter) PMID:12324946; (embryonic stage 12, in situ reporter) PMID:12324946; 1 more
- Haspin: (embryonic stage 16, RNA in situ); (embryonic stage 13, RNA in situ); 4 more
- HnRNP-K: (embryonic stage 9, immunohistochemistry) PMID:10523673
- Hsp23: (embryonic stage 12, in situ reporter) PMID:14617383; (embryonic stage 12, immunohistochemistry) PMID:14617383; 7 more
- Idgf4: (embryonic stage 13, RNA in situ); (embryonic stage 15, RNA in situ); 4 more
- Idgf6: (embryonic stage 9, RNA in situ); (embryonic stage 10, RNA in situ); 2 more
- insc: (embryonic stage 16, RNA in situ); (embryonic stage 15, RNA in situ); 2 more
- Inx3: (embryonic stage 11, immunohistochemistry) PMID:23894431; (embryonic stage 13, immunohistochemistry) PMID:23894431; 1 more
- Ip6k: (embryonic stage 11, RNA in situ); (embryonic stage 9, RNA in situ); 2 more
- JhI-26: (embryonic stage 14, RNA in situ); (embryonic stage 16, RNA in situ); 2 more
- Jra: (embryonic stage, immunohistochemistry) PMID:9224723; (embryonic stage 12, immunohistochemistry) PMID:11509232; 5 more
- Jupiter: (embryonic stage 11, RNA in situ); (embryonic stage 12, RNA in situ)
- Kal1: (embryonic stage 12, RNA in situ) PMID:15533820; (embryonic stage 13, RNA in situ) PMID:15533820
- kar: (embryonic stage 13, RNA in situ); (embryonic stage 10, RNA in situ); 4 more
- kay: (embryonic stage 14, RNA in situ); (embryonic stage 16, RNA in situ); 12 more
- Keap1: (embryonic stage 15, RNA in situ); (embryonic stage 14, RNA in situ); 2 more
- kis: (embryonic stage, in situ reporter)
- Kr: (embryonic stage 10, immunohistochemistry) PMID:2114978; (embryonic stage 15, immunohistochemistry) PMID:11532914; 17 more
- l(1)G0196: (embryonic stage 13, RNA in situ); (embryonic stage 15, RNA in situ); 4 more
- l(1)G0320: (embryonic stage 11, RNA in situ); (embryonic stage 10, RNA in situ); 2 more
- l(2)00297: (embryonic stage, in situ reporter)
- l(2)01482: (embryonic stage 14, in situ reporter); (dorsal closure stage, in situ reporter); 12 more
- LanA: (embryonic stage 12, RNA in situ); (embryonic stage 11, RNA in situ)
- Lip4: (embryonic stage 10, RNA in situ); (embryonic stage 15, RNA in situ); 4 more
- Lmpt: (embryonic stage 12, RNA in situ); (embryonic stage 11, RNA in situ); 2 more
- Lmx1a (LIM homeobox transcription factor 1 alpha): (embryonic stage, RNA in situ) PMID:22115527
- lncRNA:CR42862: (embryonic stage 11, RNA in situ); (embryonic stage 15, RNA in situ); 4 more
- loco: (embryonic stage 12, RNA in situ); (embryonic stage 11, RNA in situ)
- lov: (embryonic stage 12, immunohistochemistry) PMID:23620738; (embryonic stage 11, immunohistochemistry) PMID:23620738
- Lrt (Leucine-rich tendon-specific protein): (embryonic stage 11, RNA in situ); (embryonic stage 12, RNA in situ)
- Lsd-1: (embryonic stage 12, RNA in situ); (embryonic stage 11, RNA in situ)
- Lsd-2: (embryonic stage 13, RNA in situ) PMID:12676093
- Mad: (embryonic stage 11, immunohistochemistry) PMID:17950580
- Map85: (embryonic stage 16, immunohistochemistry) PMID:11578875; (embryonic stage 15, immunohistochemistry) PMID:11578875; 1 more
- Mcad: (embryonic stage 15, RNA in situ); (embryonic stage 16, RNA in situ); 2 more
- Mes2: (embryonic stage 10, RNA in situ); (embryonic stage 9, RNA in situ); 2 more
- mfas: (embryonic stage 14, RNA in situ); (embryonic stage 13, RNA in situ); 4 more
- MFS12: (embryonic stage 15, RNA in situ); (embryonic stage 13, RNA in situ); 2 more
- MFS15 (Major Facilitator Superfamily Transporter 15): (embryonic stage 16, RNA in situ); (embryonic stage 15, RNA in situ); 11 more
- mgl (Megalin): (embryonic stage 11, RNA in situ); (embryonic stage 12, RNA in situ)
- mlt: (embryonic stage 15, RNA in situ); (embryonic stage 13, RNA in situ); 2 more
- Mnt: (embryonic stage 11, RNA in situ) PMID:11404084; (embryonic stage 12, RNA in situ) PMID:11404084; 2 more
- Mondo: (embryonic stage 15, RNA in situ) PMID:11404084; (embryonic stage 15, RNA in situ); 11 more
- mrva: (embryonic stage 15, RNA in situ); (embryonic stage 16, RNA in situ); 2 more
- Msp300: (embryonic stage 15, RNA in situ); (embryonic stage 16, RNA in situ); 2 more
- MsrA: (embryonic stage 10, RNA in situ); (embryonic stage 11, RNA in situ); 2 more
- Muc30E: (embryonic stage 13, RNA in situ) PMID:18725942; (embryonic stage 16, RNA in situ) PMID:18725942; 4 more
- Mvl: (embryonic stage 14, RNA in situ); (embryonic stage 12, RNA in situ); 7 more
- NaPi-T: (embryonic stage 12, RNA in situ); (embryonic stage 16, RNA in situ); 4 more
- Ndae1: (embryonic stage 9, RNA in situ); (embryonic stage 10, RNA in situ); 2 more
- Ndg: (embryonic stage 13, RNA in situ) PMID:30567930; (embryonic stage 11, RNA in situ) PMID:30567930; 2 more
- nebu: (embryonic stage 12, RNA in situ); (embryonic stage 10, RNA in situ); 2 more
- Nepl18: (embryonic stage 9, RNA in situ); (embryonic stage 10, RNA in situ)
- NimC4 (Nimrod C4): (embryonic stage 11, RNA in situ); (embryonic stage 10, RNA in situ); 2 more
- ninaD (neither inactivation nor afterpotential D): (embryonic stage 9, RNA in situ); (embryonic stage 10, RNA in situ)
- NLaz: (embryonic stage 12, RNA in situ) PMID:10949044; (embryonic stage 13, RNA in situ) PMID:10949044; 1 more
- Nmdmc: (embryonic stage 11, RNA in situ); (embryonic stage 16, RNA in situ); 4 more
- Nplp2: (embryonic stage 12, RNA in situ); (embryonic stage 11, RNA in situ); 2 more
- Nrt: (embryonic stage, immunohistochemistry) PMID:2120047
- oaf: (embryonic stage 13, in situ reporter) PMID:7768442
- Oat: (embryonic stage 15, RNA in situ); (embryonic stage 14, RNA in situ); 2 more
- Oatp58Dc: (embryonic stage 13, RNA in situ); (embryonic stage 15, RNA in situ); 2 more
- Obp99b: (embryonic stage 11, RNA in situ); (embryonic stage 12, RNA in situ)
- Obp99c: (embryonic stage 13, RNA in situ); (embryonic stage 14, RNA in situ); 2 more
- Orcokinin: (embryonic stage 11, RNA in situ); (embryonic stage 9, RNA in situ); 2 more
- Orct: (embryonic stage 11, RNA in situ); (embryonic stage 12, RNA in situ)
- ox: (embryonic stage 13, RNA in situ) PMID:11102369
- P5cr-2: (embryonic stage 9, RNA in situ); (embryonic stage 10, RNA in situ)
- Paics: (embryonic stage 13, RNA in situ); (embryonic stage 14, RNA in situ); 4 more
- Pak: (embryonic stage 14, immunohistochemistry) PMID:8628256; (embryonic stage 13, immunohistochemistry) PMID:8628256; 6 more
- par-6: (embryonic stage 15, immunohistochemistry) PMID:20392741; (embryonic stage 13, immunohistochemistry) PMID:20392741; 5 more
- Pcyt1: (embryonic stage 15, RNA in situ); (embryonic stage 9, RNA in situ); 6 more
- Pdi: (embryonic stage 9, RNA in situ); (embryonic stage 11, RNA in situ); 3 more
- peb: (extended germ band stage, RNA in situ) PMID:9187140; (late extended germ band stage, immunohistochemistry) PMID:9187140; 48 more
- Pepck1: (embryonic stage 11, RNA in situ); (embryonic stage 9, RNA in situ); 2 more
- Pepck2: (embryonic stage 9, RNA in situ); (embryonic stage 13, RNA in situ); 4 more
- Pgant5: (embryonic stage 12, RNA in situ); (embryonic stage 11, RNA in situ); 2 more
- Pgant9: (embryonic stage 12, RNA in situ) PMID:16251381; (embryonic stage 11, RNA in situ) PMID:16251381; 1 more
- phtm (phantom): (embryonic stage 14, RNA in situ); (embryonic stage 9, RNA in situ); 6 more
- phu: (embryonic stage 11, RNA in situ); (embryonic stage 12, RNA in situ); 2 more
- Pif1A: (embryonic stage 15, RNA in situ); (embryonic stage 16, RNA in situ); 2 more
- Pif1B: (embryonic stage 16, RNA in situ); (embryonic stage 13, RNA in situ); 2 more
- Pino: (embryonic stage 10, RNA in situ); (embryonic stage 9, RNA in situ)
- pnr: (embryonic stage 6, RNA in situ) PMID:8807299; (embryonic stage 9, RNA in situ) PMID:8807299; 3 more
- PpD5: (embryonic stage 10, RNA in situ); (embryonic stage 13, RNA in situ); 4 more
- prage: (embryonic stage 15, RNA in situ); (embryonic stage 10, RNA in situ); 4 more
- PRL-1: (embryonic stage 15, immunohistochemistry) PMID:23577193; (embryonic stage 13, immunohistochemistry) PMID:23577193; 2 more
- prtp: (embryonic stage 9, RNA in situ); (embryonic stage 10, RNA in situ)
- ps: (embryonic stage 10, RNA in situ); (embryonic stage 9, RNA in situ); 2 more
- psq: (embryonic stage 8, RNA in situ) PMID:8557044; (embryonic stage 7, RNA in situ) PMID:8557044
- pst: (embryonic stage 11, RNA in situ); (embryonic stage 12, RNA in situ)
- puc: (embryonic stage 14, in situ reporter) PMID:8049480; (embryonic stage 15, in situ reporter) PMID:8049480; 6 more
- Qsox1: (embryonic stage 10, RNA in situ); (embryonic stage 9, RNA in situ); 2 more
- Rab11: (embryonic stage 12, immunohistochemistry) PMID:19039786; (embryonic stage 9, immunohistochemistry) PMID:19039786; 11 more
- Rab19: (embryonic stage 9, RNA in situ); (embryonic stage 10, RNA in situ)
- raw: (embryonic stage, in situ reporter) PMID:10518507
- REG: (embryonic stage 13, immunohistochemistry) PMID:12662925; (embryonic stage 14, immunohistochemistry) PMID:12662925; 3 more
- regucalcin: (embryonic stage 11, RNA in situ); (embryonic stage 15, RNA in situ); 4 more
- Rel: (embryonic stage 16, RNA in situ); (embryonic stage 13, RNA in situ); 4 more
- retn: (embryonic stage 13, RNA in situ); (embryonic stage 12, RNA in situ); 6 more
- rhea: (embryonic stage 16, immunohistochemistry) PMID:25958089; (embryonic stage 17, immunohistochemistry) PMID:25958089; 1 more
- RhoBTB: (embryonic stage 11, RNA in situ); (embryonic stage 15, RNA in situ); 6 more
- Rift: (embryonic stage 9, RNA in situ); (embryonic stage 10, RNA in situ)
- rols: (embryonic stage 11, RNA in situ); (embryonic stage 12, RNA in situ)
- rpr: (embryonic stage 12, RNA in situ) PMID:10491260
- Rpt2: (embryonic stage 14, immunohistochemistry) PMID:16410550
- rst: (embryonic stage 10, RNA in situ); (embryonic stage 11, RNA in situ); 2 more
- Rtnl1: (embryonic stage 16, RNA in situ); (embryonic stage 11, RNA in situ); 7 more
- Sac1: (embryonic stage 13, immunohistochemistry) PMID:22042447
- salm: (embryonic stage 7, in situ reporter) PMID:2558050; (embryonic stage 17, in situ reporter) PMID:2558050; 14 more
- santa-maria: (embryonic stage 9, RNA in situ); (embryonic stage 11, RNA in situ); 2 more
- Sarm: (embryonic stage 12, RNA in situ); (embryonic stage 10, RNA in situ); 2 more
- sau: (embryonic stage 11, RNA in situ); (embryonic stage 12, RNA in situ)
- scaf: (embryonic stage 13, RNA in situ) PMID:20530545; (embryonic stage 12, RNA in situ) PMID:20530545; 1 more
- scb: (embryonic stage 12, RNA in situ) PMID:9409675; (embryonic stage 13, RNA in situ) PMID:9409675; 8 more
- Sec24CD: (embryonic stage 11, RNA in situ); (embryonic stage 12, RNA in situ)
- Sec61alpha: (embryonic stage 9, RNA in situ); (embryonic stage 16, RNA in situ); 7 more
- Sema5c: (embryonic stage 12, RNA in situ); (embryonic stage 9, RNA in situ); 3 more
- sgl: (embryonic stage 7, RNA in situ); (embryonic stage 9, RNA in situ); 11 more
- shg (shotgun): (embryonic stage 10, RNA in situ); (embryonic stage 9, RNA in situ); 3 more
- shn: (embryonic stage 12, in situ reporter) PMID:12618403
- Shrm: (embryonic stage 12, RNA in situ); (embryonic stage 11, RNA in situ)
- slim: (embryonic stage 10, RNA in situ); (embryonic stage 11, RNA in situ); 2 more
- smash: (embryonic stage 13, immunohistochemistry) PMID:29358210
- smp-30: (embryonic stage 13, RNA in situ); (embryonic stage 16, RNA in situ); 2 more
- Smvt: (embryonic stage 15, RNA in situ); (embryonic stage 14, RNA in situ); 2 more
- sn: (embryonic stage 10, RNA in situ); (embryonic stage 9, RNA in situ); 2 more
- Sodh1: (embryonic stage 13, RNA in situ); (embryonic stage 15, RNA in situ); 4 more
- Sodh2: (embryonic stage 10, RNA in situ); (embryonic stage 9, RNA in situ)
- speck: (embryonic stage, RNA in situ) PMID:8901578
- Sply: (embryonic stage 9, RNA in situ); (embryonic stage 10, RNA in situ)
- Spn27A: (embryonic stage 9, RNA in situ); (embryonic stage 12, RNA in situ); 2 more
- Spn42Da: (embryonic stage 11, RNA in situ); (embryonic stage 12, RNA in situ); 4 more
- spo: (embryonic stage 13, RNA in situ); (embryonic stage 12, RNA in situ); 8 more
- spri: (embryonic stage 13, RNA in situ) PMID:11231087; (embryonic stage 11, RNA in situ) PMID:11231087; 2 more
- Sptz: (embryonic stage 13, RNA in situ); (embryonic stage 15, RNA in situ); 6 more
- srp (serpent): (embryonic stage 10, RNA in situ); (embryonic stage 12, RNA in situ); 7 more
- stich1: (embryonic stage 15, RNA in situ) PMID:11102367
- sut1: (embryonic stage 13, RNA in situ); (embryonic stage 14, RNA in situ); 2 more
- Tep4: (embryonic stage 12, RNA in situ); (embryonic stage 11, RNA in situ)
- tex: (embryonic stage 15, RNA in situ); (embryonic stage 14, RNA in situ); 4 more
- TfIIFalpha (Transcription factor IIFalpha): (embryonic stage 12, RNA in situ); (embryonic stage 11, RNA in situ); 2 more
- Thor: (embryonic stage 9, RNA in situ); (embryonic stage 11, RNA in situ); 2 more
- TM4SF: (embryonic stage 16, RNA in situ); (embryonic stage 15, RNA in situ); 2 more
- TM9SF2: (embryonic stage 9, RNA in situ); (embryonic stage 12, RNA in situ); 2 more
- tok: (embryonic stage 9, RNA in situ); (embryonic stage 10, RNA in situ)
- TP53INP: (embryonic stage 10, RNA in situ); (embryonic stage 9, RNA in situ); 6 more
- TRAM: (embryonic stage 12, RNA in situ); (embryonic stage 10, RNA in situ); 2 more
- Tre1: (embryonic stage 10, RNA in situ); (embryonic stage 11, RNA in situ); 3 more
- Tret1-1 (Trehalose transporter 1-1): (embryonic stage 9, RNA in situ); (embryonic stage 10, RNA in situ)
- Tsp2A: (embryonic stage 10, RNA in situ); (embryonic stage 9, RNA in situ)
- Tsp42Ea: (embryonic stage 9, RNA in situ); (embryonic stage 10, RNA in situ); 2 more
- Ttd14 (TRPL translocation defect 14): (embryonic stage 10, RNA in situ); (embryonic stage 9, RNA in situ); 2 more
- ttk: (embryonic stage, in situ reporter) PMID:9409832
- tup (tailup): (embryonic stage 17, immunohistochemistry) PMID:19088091; (embryonic stage 16, immunohistochemistry) PMID:19088091; 11 more
- Ugt35D1: (embryonic stage 9, RNA in situ); (embryonic stage 10, RNA in situ)
- Ugt36D1: (embryonic stage 9, RNA in situ); (embryonic stage 11, RNA in situ); 2 more
- Unc-115a: (embryonic stage 12, RNA in situ); (embryonic stage 9, RNA in situ); 2 more
- Unc-115b: (embryonic stage 12, RNA in situ); (embryonic stage 9, RNA in situ); 2 more
- ush: (embryonic stage 12, RNA in situ); (dorsal closure stage, in situ reporter) PMID:17034783; 1 more
- Vha68-2: (embryonic stage 12, RNA in situ); (embryonic stage 11, RNA in situ)
- vn: (blastoderm stage, RNA in situ) PMID:8824589; (embryonic cycle 4, RNA in situ) PMID:8824589; 19 more
- vri: (embryonic stage 15, RNA in situ) PMID:9258679; (embryonic stage 11, immunohistochemistry) PMID:20507356; 2 more
- wit: (embryonic stage 14, RNA in situ) PMID:11856529
- Xbp1: (embryonic stage 12, RNA in situ); (embryonic stage 9, RNA in situ); 2 more
- yip2: (embryonic stage 15, RNA in situ); (embryonic stage 13, RNA in situ); 2 more
- Yp3: (embryonic stage 10, RNA in situ); (embryonic stage 9, RNA in situ)
- zen: (embryonic stage 12, RNA in situ) PMID:2612903; (embryonic stage 9, in situ reporter) PMID:2612903; 4 more
- zen2: (extended germ band stage, RNA in situ) PMID:2892759
- zip: (embryonic stage 12, RNA in situ) PMID:18816840; (embryonic stage 11, RNA in situ) PMID:18816840
- Zip48C: (embryonic stage 10, RNA in situ); (embryonic stage 9, RNA in situ); 2 more
- Zip99C: (embryonic stage 13, RNA in situ); (embryonic stage 15, RNA in situ); 2 more
- ZnT63C (Zinc transporter 63C): (embryonic stage 11, RNA in situ); (embryonic stage 12, RNA in situ)
